# glycosphingolipid catabolic process

Organism: Homo sapiens
Source: Gene Ontology annotations
Aspect: biological process
Evidence codes: IDA direct assay; IEA electronic annotation; IMP mutant phenotype; TAS traceable author statement

The chemical reactions and pathways resulting in the breakdown of glycosphingolipid, a compound with residues of sphingoid and at least one monosaccharide.

Genes annotated directly (1):
- GLA (galactosidase alpha): involved in, IMP PMID:10838196; TAS PMID:2160973; IDA PMID:8804427; IEA

Genes annotated directly: involved in, TAS (11):
- SMPD1 (sphingomyelin phosphodiesterase 1)
- GBA3 (glucosylceramidase beta 3 (gene/pseudogene))
- M6PR (mannose-6-phosphate receptor, cation dependent)
- SUMF2 (sulfatase modifying factor 2)
- NEU2 (neuraminidase 2)
- ENPP7 (ectonucleotide pyrophosphatase/phosphodiesterase 7)
- NEU3 (neuraminidase 3)
- GALC (galactosylceramidase)
- GBA2 (glucosylceramidase beta 2)
- GM2A (ganglioside GM2 activator)
- SUMF1 (sulfatase modifying factor 1)

Further genes annotated to more specific terms (9):
- GBA1 (glucosylceramidase beta 1)
- HEXA (hexosaminidase subunit alpha)
- HEXB (hexosaminidase subunit beta)
- GLB1 (galactosidase beta 1)
- LCT (lactase)
- PSAP (prosaposin)
- ARSA (arylsulfatase A)
- NEU4 (neuraminidase 4)
- NEU1 (neuraminidase 1)

Identifier: GO:0046479
Synonyms: glycosphingolipid breakdown; glycosphingolipid catabolism; glycosphingolipid degradation
Parent terms: is a glycosphingolipid metabolic process; is a glycolipid catabolic process; is a sphingolipid catabolic process
Child terms with annotated genes: ganglioside catabolic process (10); glycosylceramide catabolic process (7)
